mitochondrial complex IV deficiency nuclear type 18
Homo sapiens, Alliance of Genome Resources disease annotations

A COX deficiency, benign infantile mitochondrial myopathy that has material basis in homozygous or compound heterozygous mutation in the COX6A2 gene on chromosome 16p11.2.

Identifier: DOID:0070503
Synonyms: COX6A2-related condition; MC4DN18
Parent terms: is a autosomal recessive disease; is a COX deficiency, benign infantile mitochondrial myopathy
Evidence codes: IAGP association of genotype and phenotype

Associated genes (1):
- COX6A2 (cytochrome c oxidase subunit 6A2): implicated, IAGP
